Organism: Homo sapiens
Source: Harmonizome dataset PFOCR Pathway Figure Associations 2023
Set type: pathway

Genes (11):
CD28, CD86, CYP24A1, CYP27A1, CYP27B1, CYP2R1, GC, IL10, IL33R, VDR, VIT

Gene set: PMC2779188__F1
Genes involved in the vitamin D pathway (Pathway Figure Optical Character Recognition, )
Study: PMC2779188
Link: https://pfocr.wikipathways.org/figures/PMC2779188__F1.html
